Organism: Homo sapiens
Source: miEAA, miRTarBase mature

microRNAs (46):
hsa-miR-487a-3p, hsa-miR-195-5p, hsa-miR-548p, hsa-miR-744-5p, hsa-miR-548e-5p, hsa-miR-16-5p, hsa-miR-6876-5p, hsa-miR-615-3p, hsa-miR-6828-5p, hsa-miR-124-3p, hsa-miR-142-3p, hsa-miR-30b-5p, hsa-miR-9-5p, hsa-miR-15b-5p, hsa-miR-4496, hsa-miR-15a-5p, hsa-miR-1279, hsa-miR-1277-5p, hsa-miR-6838-5p, hsa-miR-548an, hsa-miR-3529-3p, hsa-miR-561-3p, hsa-miR-100-3p, hsa-miR-424-5p, hsa-miR-4698,
hsa-miR-379-3p, hsa-miR-3924, hsa-miR-5582-5p, hsa-miR-4438, hsa-miR-1257, hsa-miR-6771-3p, hsa-miR-30a-5p, hsa-miR-340-5p, hsa-miR-1468-3p, hsa-miR-497-5p, hsa-miR-154-3p, hsa-miR-155-5p, hsa-miR-411-3p, hsa-miR-8066, hsa-miR-1-3p, hsa-miR-3065-5p, hsa-miR-380-3p, hsa-miR-4495, hsa-miR-18a-5p, hsa-miR-545-3p, hsa-miR-4476

microRNA set: SYPL1
